Organism: Homo sapiens
Source: Enrichr library DepMap CRISPR GeneDependency CellLines 2023
Set type: genes whose CRISPR knockout reduces the fitness of a cancer cell line
Resource: https://depmap.org/

Genes (568):
MRPS18C, BAZ1B, TBC1D10C, RHOD, BIRC2, CASC3, SLC25A51, NPEPL1, TALDO1, STX4, EXOC8, COA3, ATF1, UQCC2, PROS1, CSF3, POLR3D, TMEM70, YME1L1, TADA2B, KHDC4, PTCD1, VPS29, XRCC2, LST1,
PC, MAPRE1, LIN54, PDZD9, DPY30, KRT8, NDUFB1, SPDEF, LSM12, TMEM201, ZNF69, PLAC9, NDUFAF7, PIGW, DHX35, MRPL50, PRORP, CDK6, NFKBIE, MTERF3, SSH3, SDHB, STRIP1, WAPL, AURKAIP1,
MRPL51, CTRC, NCDN, SNRPD3, MTERF4, AP1G1, KDM8, PIK3CB, WASHC5, VMA21, TMEM240, LRP12, RICTOR, CHKA, MEN1, DYNLT1, KMT5B, LARS2, RPRD1B, KCTD10, MRPL19, ZWILCH, ATP5PO, TAF5L, GOT2,
PIGC, RPL7L1, ARHGEF5, PIK3R4, ZBTB7B, TSFM, CUL2, EMC8, COX6B1, CCDC51, RRP36, MPZL2, SLC4A7, FLII, STXBP3, ATXN10, FRS2, ISCA1, KRTAP10-9, MRPS9, COX8A, DCP2, BAP1, GPATCH1, ATAD3A,
MRPL20, ITGB5, BORCS5, EFR3A, UGT1A9, LIN7C, UBA6, MRPL44, C1orf54, UBA5, MIF4GD, ATXN7L3, DSTN, TEFM, TYRO3, MRPS26, C1D, MRPL28, GTPBP8, DDI2, UMPS, DNM3, MRPL47, DVL1, HCCS,
CHCHD5, MRPL17, SQLE, GSK3B, ZFX, COPRS, MRPL16, PI4KB, TPRKB, ACTR5, RNF139, AHCYL1, SEC31A, ZFC3H1, HNRNPA1L2, TRUB2, NBL1, TYW2, LYRM7, TMEM41B, VEZT, DERL1, NDUFA9, CHP1, NXPE3,
STOML2, RHOA, CACNB1, PET117, CIAO2A, LLPH, MPHOSPH6, SLC35D2, GSDMB, MGAT4A, IDH3A, MRPL46, NEUROD2, MED10, MRPL40, SLIRP, PMEPA1, TIMM17A, DNAJA1, RPL13A, SLC35E2B, RHOG, ORAI3, KIF20B, CD46,
VKORC1L1, SLC25A46, MTG1, KRTCAP2, IMMT, RNASEH2A, TLE3, RIDA, PCGF1, COX5B, ZCWPW2, MTHFD1, STAMBP, C3orf38, TRIP13, PEX10, WDR59, PDCD5, TRIR, TIMMDC1, SLC38A2, MTFMT, MMP23B, RPL35A, PRUNE1,
UBE2H, THAP5, RAB10, STK3, FPGS, RDH16, TEN1, HSF1, CISD3, TACC1, PPP6R3, FAR2, CCNL2, SLITRK1, MICOS10, MYBL2, ZP3, CSDE1, RBFA, ATP5PF, TMEM11, CXXC1, GHRH, RBM33, SLC39A10,
TRMT61A, CNOT9, NCKAP1, KPNA4, TRIB1, PRKCZ, KLF5, H2BC10, BLM, LENG1, CDK2AP2, VPS36, EMC1, RRN3, CCDC6, UGT2B11, MIOS, TAF6L, NT5C3A, MAPKAP1, FAF2, VTI1B, AKT1, COA5, HACD2,
FAAP20, TUFM, MBLAC1, RPUSD4, EIF4H, MRPL14, CCR7, TIMM50, SAMD4B, UBR5, NSMCE2, EMC4, CPOX, QRSL1, GFM1, MBTPS2, FASTKD5, EMC6, GRK2, HES5, NAA35, C9orf78, THRA, KCTD9, THAP12,
NAA30, EP300, MCTS1, AKR7A3, CAD, RPL21, KIF18B, GGNBP2, RNF31, SNX31, DLST, FBXW7, ATP5MG, BIRC6, ITPKA, PRDX3, VPS16, NKAPD1, SPACDR, DDX1, SUZ12, GTSE1, RPSA, GPAT2, AASDHPPT,
WAC, DEFB129, DPY19L4, ATP5ME, ORMDL3, MYO19, SNRPA, ACACA, WDR36, HUS1, RARS2, LCE1F, NASP, SYT12, NDUFB5, MLLT6, AARS2, FASN, ATAD2, ETNK1, NFE2L3, ASTL, TNP1, BORCS7, LEMD3,
SCAF11, FASTKD4, COP1, ANKRD49, CDIN1, CDCA3, EDC4, HSD17B12, RPS2, RPIA, WIPF2, MRPS27, GART, IL1A, SMARCD1, NARS2, VCF2, RGP1, GOLM2, RBM4B, PPP1R1A, RTKN, PUSL1, SSX3, KDM1A,
MTIF2, LRRC3C, SLFNL1, COA7, LDLR, MED19, ATIC, NSUN4, TRIT1, SMG1, RRAGA, FERMT2, MRPS7, KHDRBS1, GLRX5, SLC31A1, RNASEK, IREB2, SPMAP1, INTS14, ARL9, GATB, CNEP1R1, MIPEP, MRPS35,
ZNF92, INTS15, C1QBP, FBXO43, MSL1, WFDC13, TRMT10C, YWHAG, MTSS1, RPL23A, ACAD9, GJD3, ZNF382, ARMC5, COX6C, MRM2, NDUFA2, UQCC1, ODF2L, NABP2, SETDB1, PHACTR3, UBE2K, LGI1, MTRR,
UBE2V1, ESRRA, KAT2A, CTDNEP1, FKBPL, GSDMA, UBE2D4, RPL15, KRTAP21-1, DHRS11, RFK, NDUFA13, PTK2, MRPL23, TACC3, SUMO2, HARS2, MRPL24, DUXA, UBE2S, YWHAZ, CYP2C18, ZNF273, MRPS6, WDR70,
SPRR1B, COQ10B, ZNF217, SSX1, HSD17B10, LEMD2, GRHL2, EDN2, TFB1M, MRPL2, SLC25A1, UROS, EIF5B, BRD7, KIF2C, NDUFA3, DUSP2, MRPL9, WDR83OS, RPL36A, KNTC1, MRPS18B, MIEN1, TFAP2C, EEF1A1,
TECR, ZMYM2, VPS39, RPS10, CACYBP, COASY, DKK4, PARS2, RPL6, LARP1, MRPL11, CALML6, DHODH, NDUFB8, MRPS30, DLD, ACAP3, IBA57, PARD6B, ZNF486, SYNCRIP, TOMM70, PDCL, DDX28, LDLRAP1,
COX4I1, NDUFS2, MRPL48, INTS4, EFCAB14, ARPC2, UBE2J2, YES1, NT5C3B, RAPGEFL1, MCMBP, TWNK, LARP4, YIPF3, TATDN1, PDS5A, EIF3K, SLC25A26, CITED4, DCAF15, TRIM46, BORCS8, TKT, DICER1, LRATD2,
CS, MRPL12, NPM1, TXNRD1, MED24, NDUFB6, CHAC2, COX15, UGT2B28, LYRM2, TAFAZZIN, MRPL3, TRAF2, DPY19L2, MRE11, PCGF2, CHTF8, TAS1R3, WARS2, MRPS25, SLC7A5, TRIM61, SLC35A5, LCE2C, NDUFAF3,
PRDM10, FOXA1, LRFN4, UQCRB, FADD, ATG10, RCC1L, BRWD1, KLHL12, BRI3, AZIN1, NDUFA1, SLC3A2, SPTLC2, ALAD, CYC1, PFAS, FCGR1A, COX10, EPOP, CCND3, NDUFB4, MRPS28, FIS1, PIGH,
RANBP1, EARS2, COMMD6, MRPL54, SDHAF1, MRM1, BNIP2, IKBKG, CMC1, MAEA, TIMM8A, MTA2, ANXA13, SFTA2, METTL17, SREBF1, FOXK1, NDUFA6

Gene set: Evsa-T
